Organism: Rattus norvegicus
Source: Gene Ontology annotations
Aspect: biological process
Evidence codes: IBA biological aspect of ancestor; IDA direct assay; IEA electronic annotation; IMP mutant phenotype; ISO sequence orthology; ISS sequence or structural similarity

Genes annotated directly (13):
- Akt1 (AKT serine/threonine kinase 1): involved in, IDA PMID:17064355
- Ceacam1 (CEA cell adhesion molecule 1): acts upstream of or within, ISO
- Cyld (CYLD lysine 63 deubiquitinase): involved in, ISS; ISO
- Dusp10 (dual specificity phosphatase 10): acts upstream of or within, ISO | involved in, IBA; IEA; ISO
- Klhl31 (kelch-like family member 31): involved in, IBA; IEA; ISO
- Mapk8ip1 (mitogen-activated protein kinase 8 interacting protein 1): involved in, IMP PMID:12064607
- Marveld3 (MARVEL domain containing 3): acts upstream of or within, ISO
- Pafah1b1 (platelet-activating factor acetylhydrolase 1b, regulatory subunit 1): acts upstream of or within, ISO
- Per1 (period circadian regulator 1): involved in, IMP PMID:24447840
- Prkn (parkin RBR E3 ubiquitin protein ligase): involved in, ISS
- Prmt1 (protein arginine methyltransferase 1): involved in, ISS; ISO
- Sfrp4 (secreted frizzled-related protein 4): involved in, IDA PMID:18567805
- Sh3rf2 (SH3 domain containing ring finger 2): involved in, IMP PMID:22128169

Genes annotated directly: involved in, ISO (10):
- Dact1 (dishevelled-binding antagonist of beta-catenin 1)
- Dusp3 (dual specificity phosphatase 3)
- Fktn (fukutin)
- Hdac3 (histone deacetylase 3)
- Mecom (MDS1 and EVI1 complex locus)
- Men1 (menin 1)
- Ncor1 (nuclear receptor co-repressor 1)
- Sirpa (signal-regulatory protein alpha)
- Trib1 (tribbles pseudokinase 1)
- Zmynd11 (zinc finger, MYND-type containing 11)

Genes annotated directly: involved in, IEA; ISO (7):
- Aida (axin interactor, dorsalization associated)
- F2rl1 (F2R like trypsin receptor 1)
- Gps2 (G protein pathway suppressor 2)
- Gstp1 (glutathione S-transferase pi 1)
- Itch (itchy E3 ubiquitin protein ligase)
- Rgs2 (regulator of G-protein signaling 2)
- Taok3 (TAO kinase 3)

Further genes annotated to more specific terms (2):
Dnaja1, Pdcd4

GO term: negative regulation of JNK cascade
Any process that stops, prevents, or reduces the frequency, rate or extent of signal transduction mediated by the JNK cascade.
Identifier: GO:0046329
Synonyms: down regulation of JNK cascade; down-regulation of JNK cascade; downregulation of JNK cascade
Parent terms: is a negative regulation of MAPK cascade; is a regulation of JNK cascade
Regulates: negatively regulates JNK cascade
Child terms with annotated genes: negative regulation of JUN kinase activity (3)
